Organism: Homo sapiens
Source: Harmonizome dataset HPO Gene-Disease Associations
Set type: phenotype
Association: gene-phenotype associations by mapping disease genes to disease phenotypes
Measurement: association by data aggregation

Genes (29):
MAPT, GCH1, SCP2, FTL, CP, PRKCG, THAP1, C19orf12, GNAL, ANO3, SGCE, ATP13A2, TUBB4A, COLEC11, SYNGAP1, COL6A2, COL6A3, TOR1A, ARX, PANK2, DRD2, PNKD, ATP1A3, COL6A1, PARK7,
COASY, TGM6, PRKRA, TRPV4

Set: focal dystonia
A dystonia that is localized to a specific part of the body. (Human Disease Ontology, DOID_0050836)
Link: http://compbio.charite.de/hpoweb/showterm?id=HP:0004373
